microRNA set: Galactose metabolism
Species: Homo sapiens
Database: miEAA, KEGG mature

microRNAs (354):
hsa-let-7b-5p, hsa-miR-1-3p, hsa-miR-1-5p, hsa-miR-106a-3p, hsa-miR-106a-5p, hsa-miR-106b-5p, hsa-miR-10a-5p, hsa-miR-10b-5p, hsa-miR-1199-5p, hsa-miR-1203, hsa-miR-1207-5p, hsa-miR-122-5p, hsa-miR-1225-3p, hsa-miR-1225-5p, hsa-miR-1226-3p, hsa-miR-1226-5p, hsa-miR-1233-3p, hsa-miR-1237-5p, hsa-miR-124-3p, hsa-miR-1244, hsa-miR-1250-3p, hsa-miR-1253, hsa-miR-125a-3p, hsa-miR-125a-5p, hsa-miR-125b-5p,
hsa-miR-1271-3p, hsa-miR-1277-5p, hsa-miR-128-3p, hsa-miR-129-5p, hsa-miR-1295b-3p, hsa-miR-1296-5p, hsa-miR-1298-3p, hsa-miR-1304-3p, hsa-miR-1305, hsa-miR-1306-5p, hsa-miR-1307-3p, hsa-miR-130a-3p, hsa-miR-130b-3p, hsa-miR-136-3p, hsa-miR-142-3p, hsa-miR-142-5p, hsa-miR-143-3p, hsa-miR-145-5p, hsa-miR-149-5p, hsa-miR-153-5p, hsa-miR-155-5p, hsa-miR-15a-5p, hsa-miR-15b-5p, hsa-miR-16-5p, hsa-miR-17-5p,
hsa-miR-181b-5p, hsa-miR-185-5p, hsa-miR-18a-5p, hsa-miR-1909-3p, hsa-miR-190a-3p, hsa-miR-1915-3p, hsa-miR-193b-3p, hsa-miR-193b-5p, hsa-miR-195-5p, hsa-miR-196b-3p, hsa-miR-197-3p, hsa-miR-1976, hsa-miR-199a-5p, hsa-miR-19a-3p, hsa-miR-19b-3p, hsa-miR-202-5p, hsa-miR-203a-3p, hsa-miR-20a-5p, hsa-miR-20b-3p, hsa-miR-20b-5p, hsa-miR-2114-5p, hsa-miR-218-5p, hsa-miR-221-3p, hsa-miR-223-5p, hsa-miR-2276-5p,
hsa-miR-2277-3p, hsa-miR-23a-3p, hsa-miR-23b-3p, hsa-miR-26b-5p, hsa-miR-2861, hsa-miR-296-3p, hsa-miR-296-5p, hsa-miR-301a-3p, hsa-miR-301b-3p, hsa-miR-302a-3p, hsa-miR-302b-3p, hsa-miR-302c-3p, hsa-miR-302d-3p, hsa-miR-302e, hsa-miR-3064-5p, hsa-miR-30a-5p, hsa-miR-30b-5p, hsa-miR-30c-5p, hsa-miR-30d-5p, hsa-miR-30e-5p, hsa-miR-3123, hsa-miR-3125, hsa-miR-3126-5p, hsa-miR-3136-5p, hsa-miR-3145-5p,
hsa-miR-3157-5p, hsa-miR-3163, hsa-miR-3173-3p, hsa-miR-3179, hsa-miR-3187-3p, hsa-miR-3189-3p, hsa-miR-3189-5p, hsa-miR-3191-3p, hsa-miR-3198, hsa-miR-32-5p, hsa-miR-3202, hsa-miR-320a-3p, hsa-miR-325, hsa-miR-329-3p, hsa-miR-330-5p, hsa-miR-331-3p, hsa-miR-335-3p, hsa-miR-335-5p, hsa-miR-33b-5p, hsa-miR-342-5p, hsa-miR-346, hsa-miR-34a-5p, hsa-miR-3609, hsa-miR-3611, hsa-miR-3613-3p,
hsa-miR-362-3p, hsa-miR-3650, hsa-miR-365a-3p, hsa-miR-365b-3p, hsa-miR-3662, hsa-miR-3666, hsa-miR-3675-5p, hsa-miR-370-3p, hsa-miR-372-3p, hsa-miR-373-3p, hsa-miR-375-3p, hsa-miR-377-5p, hsa-miR-380-5p, hsa-miR-3909, hsa-miR-3916, hsa-miR-3919, hsa-miR-3924, hsa-miR-3929, hsa-miR-3940-3p, hsa-miR-3941, hsa-miR-3977, hsa-miR-409-3p, hsa-miR-423-3p, hsa-miR-424-5p, hsa-miR-4263,
hsa-miR-4279, hsa-miR-4284, hsa-miR-4295, hsa-miR-4302, hsa-miR-4306, hsa-miR-4309, hsa-miR-4311, hsa-miR-4312, hsa-miR-4319, hsa-miR-4435, hsa-miR-4439, hsa-miR-4444, hsa-miR-4468, hsa-miR-4476, hsa-miR-4478, hsa-miR-4488, hsa-miR-4490, hsa-miR-4509, hsa-miR-4510, hsa-miR-4511, hsa-miR-452-5p, hsa-miR-4524b-3p, hsa-miR-4533, hsa-miR-4536-3p, hsa-miR-4536-5p,
hsa-miR-454-3p, hsa-miR-455-3p, hsa-miR-4638-5p, hsa-miR-4641, hsa-miR-4668-5p, hsa-miR-4676-3p, hsa-miR-4687-3p, hsa-miR-4697-5p, hsa-miR-4698, hsa-miR-4701-5p, hsa-miR-4712-3p, hsa-miR-4716-5p, hsa-miR-4726-3p, hsa-miR-4744, hsa-miR-4750-5p, hsa-miR-4758-3p, hsa-miR-4762-5p, hsa-miR-4763-3p, hsa-miR-4772-3p, hsa-miR-4779, hsa-miR-4781-3p, hsa-miR-4789-3p, hsa-miR-4789-5p, hsa-miR-4793-5p, hsa-miR-4796-3p,
hsa-miR-4799-5p, hsa-miR-4803, hsa-miR-484, hsa-miR-485-3p, hsa-miR-485-5p, hsa-miR-495-3p, hsa-miR-497-5p, hsa-miR-498-5p, hsa-miR-5000-5p, hsa-miR-5003-3p, hsa-miR-5011-5p, hsa-miR-504-3p, hsa-miR-512-3p, hsa-miR-513c-5p, hsa-miR-514b-5p, hsa-miR-5196-3p, hsa-miR-519d-3p, hsa-miR-519d-5p, hsa-miR-520a-3p, hsa-miR-520b-3p, hsa-miR-520c-3p, hsa-miR-520d-3p, hsa-miR-520d-5p, hsa-miR-520e-3p, hsa-miR-524-5p,
hsa-miR-526b-3p, hsa-miR-539-3p, hsa-miR-548ae-3p, hsa-miR-548ah-3p, hsa-miR-548ah-5p, hsa-miR-548aj-3p, hsa-miR-548am-3p, hsa-miR-548ao-5p, hsa-miR-548aq-3p, hsa-miR-548ax, hsa-miR-548j-3p, hsa-miR-548s, hsa-miR-548x-3p, hsa-miR-550a-3-5p, hsa-miR-550a-5p, hsa-miR-550b-2-5p, hsa-miR-5580-3p, hsa-miR-5582-3p, hsa-miR-5585-5p, hsa-miR-5588-3p, hsa-miR-5590-3p, hsa-miR-563, hsa-miR-568, hsa-miR-5688, hsa-miR-5690,
hsa-miR-5692a, hsa-miR-5699-5p, hsa-miR-574-5p, hsa-miR-576-5p, hsa-miR-577, hsa-miR-582-3p, hsa-miR-583, hsa-miR-588, hsa-miR-595, hsa-miR-598-3p, hsa-miR-603, hsa-miR-607, hsa-miR-6072, hsa-miR-6074, hsa-miR-6079, hsa-miR-6082, hsa-miR-6127, hsa-miR-6129, hsa-miR-6130, hsa-miR-6133, hsa-miR-615-3p, hsa-miR-6165, hsa-miR-627-3p, hsa-miR-628-3p, hsa-miR-635,
hsa-miR-642a-5p, hsa-miR-648, hsa-miR-6499-5p, hsa-miR-6504-5p, hsa-miR-6515-3p, hsa-miR-652-3p, hsa-miR-664a-3p, hsa-miR-665, hsa-miR-671-5p, hsa-miR-6720-3p, hsa-miR-6722-3p, hsa-miR-6724-5p, hsa-miR-6732-5p, hsa-miR-6733-3p, hsa-miR-6734-3p, hsa-miR-6734-5p, hsa-miR-6741-3p, hsa-miR-6751-3p, hsa-miR-6758-3p, hsa-miR-6758-5p, hsa-miR-6760-5p, hsa-miR-6764-5p, hsa-miR-6773-5p, hsa-miR-6774-5p, hsa-miR-6795-5p,
hsa-miR-6801-3p, hsa-miR-6807-5p, hsa-miR-6808-5p, hsa-miR-6810-3p, hsa-miR-6821-5p, hsa-miR-6834-5p, hsa-miR-6838-5p, hsa-miR-6840-3p, hsa-miR-6846-5p, hsa-miR-6848-5p, hsa-miR-6852-3p, hsa-miR-6856-5p, hsa-miR-6859-5p, hsa-miR-6864-5p, hsa-miR-6867-5p, hsa-miR-6875-5p, hsa-miR-6876-5p, hsa-miR-6878-5p, hsa-miR-6884-5p, hsa-miR-6887-5p, hsa-miR-6889-3p, hsa-miR-6890-3p, hsa-miR-6890-5p, hsa-miR-6891-3p, hsa-miR-6891-5p,
hsa-miR-6892-3p, hsa-miR-6893-3p, hsa-miR-6893-5p, hsa-miR-6895-5p, hsa-miR-7-1-3p, hsa-miR-7-2-3p, hsa-miR-7515, hsa-miR-766-5p, hsa-miR-769-5p, hsa-miR-7974, hsa-miR-7977, hsa-miR-8055, hsa-miR-8063, hsa-miR-8075, hsa-miR-8080, hsa-miR-8485, hsa-miR-877-3p, hsa-miR-892c-3p, hsa-miR-9-3p, hsa-miR-9-5p, hsa-miR-922, hsa-miR-92a-3p, hsa-miR-92b-3p, hsa-miR-92b-5p, hsa-miR-93-5p,
hsa-miR-940, hsa-miR-943, hsa-miR-98-5p, hsa-miR-99b-5p
